negative regulation of peroxisome proliferator activated receptor signaling pathway (GO:0035359)
Rattus norvegicus, miEAA, GO Annotations indirect mature

microRNAs (1):
- rno-miR-203a-3p
